# ZDHHC20

Organism: Homo sapiens
Source: miEAA, miRTarBase mature

microRNAs (75):
hsa-miR-3662 hsa-miR-7160-5p hsa-miR-519d-3p hsa-miR-30d-5p hsa-miR-204-5p hsa-miR-20b-5p hsa-miR-208a-5p hsa-miR-6888-3p hsa-miR-1285-5p hsa-miR-24-3p hsa-miR-4755-5p hsa-miR-30a-5p hsa-miR-7110-5p hsa-miR-3606-5p hsa-miR-30e-5p hsa-miR-106b-5p hsa-miR-4717-3p hsa-miR-887-5p hsa-miR-4284 hsa-miR-642b-5p hsa-miR-4747-5p hsa-miR-20a-5p hsa-miR-5006-3p hsa-miR-208b-5p hsa-miR-3913-5p
hsa-miR-6875-3p hsa-miR-374c-5p hsa-miR-450a-1-3p hsa-miR-5196-5p hsa-miR-6780b-3p hsa-miR-3120-5p hsa-miR-6867-5p hsa-miR-519a-3p hsa-miR-500a-5p hsa-miR-6513-5p hsa-miR-383-3p hsa-miR-4780 hsa-miR-335-5p hsa-miR-17-5p hsa-miR-452-3p hsa-miR-6747-5p hsa-miR-3646 hsa-miR-211-5p hsa-miR-633 hsa-miR-342-3p hsa-miR-106a-5p hsa-miR-3122 hsa-miR-574-5p hsa-miR-519c-3p hsa-miR-4711-3p
hsa-miR-30c-5p hsa-miR-4659b-3p hsa-miR-519b-3p hsa-miR-623 hsa-miR-3185 hsa-miR-6842-5p hsa-miR-30b-5p hsa-miR-32-3p hsa-miR-7162-3p hsa-miR-93-5p hsa-miR-486-5p hsa-miR-3160-5p hsa-miR-7977 hsa-miR-4659a-3p hsa-miR-655-3p hsa-miR-1537-3p hsa-miR-6134 hsa-miR-4775 hsa-miR-6752-5p hsa-miR-4670-3p hsa-miR-7153-3p hsa-miR-526b-3p hsa-miR-3650 hsa-miR-4455 hsa-miR-7854-3p
